Gene set: protein localization to cilium (GO:0061512)
Species: Danio rerio
Database: FishEnrichr library GO Biological Process GeneRIF Predicted zscore
Set type: genes predicted for the term from their co-expression with genes already linked to it

Genes (113):
acvr1l, adar, ahctf1, akap12b, anln, aspm, asz1, aurka, bmb, brca2, buc, ca15b, cad, caprin2, ccnb1, ccnb2, ccne1, cdc25b, cdh1, cdk2, cdkl1, cdt1, cep72, cfap53, chd7,
chd8, cnot8, ctcf, ctnna1, ctnnb2, ctsba, cyp11a1.1, ddx39ab, ddx4, desi2, dmrt1, dnmt1, drc4, dtl, dvl2, elavl1a, elavl2, epb41l5, epcam, esco2, fgfr1a, gdf3, gspt1l, hcfc1a, heatr1,
hells, hmmr, ippk, irag2, jmjd6, kif11, kif17, llgl1, llgl2, lmo7b, lnx2b, med24, micall2a, micall2b, mid1ip1l, mylipa, nanog, ncapd2, ncaph, ninl, nolc1, nsmaf, nucleolin, nusap1, pak4,
pard6gb, pip5k1aa, piwil2, plcg1, plk1, plxnb2a.1, pou5f3, prmt6, prpf8, rac1a, racgap1, rad21a, rarab, rbpja, ror2, ruvbl2, sall4, sass6, slc16a3b, slc2a10, smad5, smarca4a, sox11b, sox19b, ssrp1a,
sycp1, tdgf1, tjp3, tmprss4a, tnpo2a, top2a, ttk, uhrf1, urb2, vangl2, wee1, wnt8a, znf574
